Organism: Macaca mulatta
Source: Gene Ontology annotations
Aspect: biological process
Evidence codes: IBA biological aspect of ancestor; IEA electronic annotation

Genes annotated directly (1):
- ATP13A1 (ATPase 13A1): involved in, IBA; IEA

GO term: extraction of mislocalized protein from ER membrane
The removal of a mislocalized protein from the endoplasmic reticulum (ER) membrane.
Identifier: GO:0140569
Parent terms: is a extraction of mislocalized protein from membrane
